GO0030326 embryonic limb morphogenesis
Rattus norvegicus, miEAA, miRWalk GO mature

microRNAs (2):
rno-miR-214-3p rno-miR-34a-5p
